# MTHFD1 (methylenetetrahydrofolate dehydrogenase, cyclohydrolase and formyltetrahydrofolate synthetase 1)

Organism: Homo sapiens
Source: ChIP-Atlas target genes
Method: ChIP-seq peaks within 1 kb of the transcription start site, averaged over public experiments; at most 1,000 genes are listed

Genes ranked by mean peak score (8):
MTRNR2L2, MTRNR2L8, RGPD2, RGPD1, SNX16, MTRNR2L9, SOX2, KEAP1
